B cell proliferation
Gallus gallus, Gene Ontology annotations

The expansion of a B cell population by cell division. Follows B cell activation.

Identifier: GO:0042100
Synonyms: B lymphocyte proliferation; B-cell proliferation; B-lymphocyte proliferation
Parent terms: is a B cell activation; is a lymphocyte proliferation
Aspect: biological process
Evidence codes: IEA electronic annotation; ISS sequence or structural similarity

Genes annotated directly (1):
- CD40LG (CD40 ligand): involved in, ISS

Genes annotated directly: involved in, IEA (5):
- CTPS1 (CTP synthase 1)
- HSPD1 (heat shock protein family D (Hsp60) member 1)
- NFKBIZ (NFKB inhibitor zeta)
- PTPRC (protein tyrosine phosphatase, receptor type C)
- RASGRP1 (RAS guanyl releasing protein 1)
